Structure: larval lateral horn Leucokinin neuron
Species: Drosophila melanogaster
Database: Alliance of Genome Resources curated wild-type expression
Description: Larval neuron that expresses Leucokinin (FBgn0028418) whose cell body is located in the anterodorsal brain and projects to a ventromedial location. The main neurite bifurcates into two collaterals during late larval stages, with the main one being in close proximity to the medial antennal lobe tract. The collaterals arborize close to the mushroom body pedunculus and calyx. There is one neuron per hemisphere (de Haro et al., 2010).
Identifier: FBbt:00110057
Synonyms: larval lateral horn LHLK Leucokinin neuron; larval Leucokinin LHLK lateral horn neuron; larval LHLK neuron
Parent terms: is a supraesophageal ganglion neuron; is a neurosecretory cell of larval brain; is a larval Leucokinin neuron of the central nervous system

Genes expressed here (8):
- ap (apterous): (first instar larval stage, in situ reporter) PMID:24155257
- cas (castor): (first instar larval stage, immunohistochemistry) PMID:24155257
- dac (dachshund): (first instar larval stage, immunohistochemistry) PMID:24155257
- Lk (Leucokinin): (larval stage, in situ reporter) PMID:29043393; (third instar larval stage, in situ reporter) PMID:30457986; 2 more
- nub (nubbin): (first instar larval stage, immunohistochemistry) PMID:24155257
- oc (ocelliless): (first instar larval stage, immunohistochemistry) PMID:24155257
- sqz (squeeze): (larval stage, in situ reporter) PMID:17442544
- tll (tailless): (first instar larval stage, immunohistochemistry) PMID:24155257
